Disease: achalasia
Species: Xenopus laevis
Database: Alliance of Genome Resources disease annotations
Description: An esophageal disease that is characterized by an inability of the esophagus to move food toward the stomach resulting from the lower esophogeal sphincter not fully relaxing during swallowing.
Identifier: DOID:9164
Synonyms: achalasia of cardia; achalasia of esophagus; achalasias; cardiospasm; cardiospasms; esophageal achalasia
Parent terms: is a dyskinesia of esophagus
Child terms with annotated genes: triple-A syndrome (1); neurodevelopmental disorder with achalasia, polyneuropathy, and alacrima (2); Familial Esophageal Achalasia (2)
Evidence codes: IEA electronic annotation

Associated genes (4):
- bud13.L (BUD13 homolog L homeolog): implicated via orthology, IEA based on BUD13 (Hsa)
- aaas.L (aladin WD repeat nucleoporin L homeolog): implicated via orthology, IEA based on AAAS (Hsa)
- vipr1.L (vasoactive intestinal peptide receptor 1 L homeolog): implicated via orthology, IEA based on VIPR1 (Hsa)
- vipr1.S (vasoactive intestinal peptide receptor 1 S homeolog): implicated via orthology, IEA based on VIPR1 (Hsa)

Further genes annotated to more specific terms (4):
gmppa.L, gmppa.S, ndc1.L, ndc1.S
